Organism: Homo sapiens
Source: Enrichr library PFOCR Pathways 2023
Set type: genes read from a pathway figure of a published paper
Resource: https://pfocr.wikipathways.org/

Genes (17):
ATF2, BRAF, CD44, EGFR, ELK1, GSK3A, GSK3B, KRAS, MDM2, MTOR, PAK1, PAK2, PDGFRB, PTEN, SHE, SMAD2, TYK2

Gene list: PMC4741699 F1
Study: PMC4741699
